SATB1 (SATB homeobox 1)
Homo sapiens, ChEA3 tissue library, ovary

Content: genes co-expressed with the factor in samples of this tissue

Co-expressed genes (300):
HGF SGCZ LHX8 AC055876.1 SYPL2 ARMC9 RP11-776K3.1 RP11-578F21.10 CALHM4 TEX15 RP11-12A20.12 SOCS2 SIX1 TBX2 DLX1 LBX1 DLX2 NR2F1 RP11-666A1.4 MMRN1 TYRP1 BAGE5 RP11-323I15.3 CDC50B PAX9
RP11-206L10.17 GNG8 NAP1L3 RBM17P4 PBX3 VMO1 RIPPLY2 AC104451.2 PWWP2AP1 TRBV26OR9-2 MSX2P1 ARF4P4 DDX43P3 HTR1F ANO3 HTR2B TWIST1 FERMT2 MAB21L2 CH17-248H7.2 PGPEP1L TBX1 RP11-459D22.1 TDRD3 NF1P8
PLPPR3 RP11-485O14.1 CTD-2160D9.1 RP11-746M1.2 AC092013.1 CXADRP3 CFH PRSS3P4 HMGB3P18 HOXB9 CTC-260E6.2 AC006026.9 SPRY2 DPPA3P3 MEIOB AC010091.1 AC136616.1 CXXC4 CTC-338M12.13 RNASEH1P1 AP000648.6 RERGL SOX8 RP11-589M4.4 PLPP7
CTD-2126E3.5 FZD8 GJA1 RP11-763B22.11 FOXN4 GLI1 NES CALML6 AC243734.1 SUN3 JAM3 RP11-746P2.5 RP11-1252D15.1 LTK HOXC10 HOXC6 CCDC8 SEPTIN14P8 RP11-669B18.1 CDC42EP5 COLGALT2 GFY RPS26P4 STARD4 ITPKA
CIMAP1D PRSS16 RP11-810K23.10 LIN28B ATP8B2 HOXB5 CBX6 SHC1 GTF2IP22 RP11-810K23.9 PCOLCE UBTFL10 ZNF516 NANOGP8 NCAM2 KAZALD1 PRSS51 FBP2 PTH2 RP11-846F4.11 DDR2 DUX4L37 UTF1 PTCH1 RSU1
MED15P4 HOXB2 LENG8 RPS26P34 UBE2Q2P11 MREGP1 ROCK1 SLC6A10P TSPYL1 CPT1C RP11-746P2.3 RP11-1134I14.4 CCND2 BAHCC1 EVA1B RDH10 ARMCX2 ADGRF5P2 PWP2 ID3 TIMP1 RP11-494O16.3 METAP1D SLIT2 ROBO1
KB-1269D1.8 RBM17P1 LTBP4 LA16C-2F2.5 KCNQ2 RBPMS2 EPOP HOXB6 NAALAD2 RP11-348H3.4 TTLL3 RP11-17M15.2 TENM3 MEF2B DUX4L50 DKKL1 RP11-1198D22.1 PABPC1L MEIS2 HSD17B14 SV2A SPRY4 TBX10 ABCD2 MAB21L1
DIRAS1 APLP1 ISL2 POM121 ABI2 CCR1 CNNM1 ZBTB5 FGF21 ARMCX3 MRPS36P2 CH17-232I21.1 CYSLTR2 PLA2G3 MSRB3 LINC00265-3P IGF2BP1 SPANXN2 CH17-262O2.1 RP11-368M16.9 CRACR2B SELENON CTA-714B7.4 RBM26 GNPNAT1
EP300 CBX8 SERPINF1 WDR17 GSTM3P1 JMJD1C EFNA5 OR4K7P RP11-274E7.2 RP11-157L3.6 RP11-756P10.1 RPL23AP60 CBARP SHISA7 UNC93B2 RPL12P42 RP11-340E6.1 CYCSP34 ARHGEF11 PFN1P4 RNASEH1P2 RSAD1 TERF1P2 SRSF5 ABCC6P1
RP11-475I24.9 COX7BP1 ELOVL4 FOXL2 AC009477.7 FAM156A MAPK12 ZCCHC3 STK40 PCM1 RP11-490D19.8 STXBP1 RP11-671M22.4 LINC01556 FGF7P1 NELL2 FHL3 OR7E154P SSBP2 UGT3A2 ABCA7 AC018696.1 CHD1L CTD-2587H24.4 RP11-435I10.5
EME2 PNKP GABBR1 RP11-326C3.16 PGBDF SLC25A21 CCNL2 BANF1P2 SLC9B2 LUC7L3 ZDHHC20P1 HMGB1P29 HNRNPA1P31 TRGV4 SCAF4 SCML2 RP11-206L10.2 RP1-138B7.6 HSF2 ANKRD34A ZFC3H1 PRKD3 RBPMS AHCTF1 SH3BGR
TLE4 DZIP1 ARMC12 MAGOH2P AC136612.1 HOXB8 RP11-262H14.11 H1-7 RP11-328P23.2 TMEM131 ARPC4-TTLL3 EIF3F MARK1 GPHRA RP11-404K5.1 CCDC74A MTND4P24 RBFOX2 CCDC181 RSU1P1 EYA4 CTD-2021A8.3 AC009963.3 PPP1R9B RMDN2
